Organism: Homo sapiens
Source: Harmonizome dataset GWASdb SNP-Phenotype Associations
Set type: phenotype
Association: gene-phenotype associations by manual GWAS curation
Measurement: genetic association by data aggregation from genome-wide association and other genetic association studies

Genes (370):
HLA-DRA, IL23R, STAT4, TSBP1, LPP, ATXN2, ATG16L1, NOTCH4, TNXB, BLTP1, RASIP1, OTUD3, ITGAM, HLA-DPA1, ERBB3, BAG6, TAP2, MCCD1, CARINH, HLA-F-AS1, EHMT2, CLEC16A, HLA-DMB, C2, NAA25,
CD58, NKX2-3, ETS1, MIR9-2HG, CTSH, HLA-DQA2, HLA-DQB2, HLA-DRB4, IL13, EVI5, TAGAP, ZGPAT, CFB, TRAF1, TNFRSF1A, TNFSF14, AHI1, TNPO3, LACC1, BTNL2, PUS10, TNIP1, HLA-DQA1, TNFAIP3, GSDMB,
CEP43, MST1, MMEL1, BACH2, GLIS3, ANKRD55, CD86, SIRPG, IL2RA, HLA-DMA, CCR6, CD69, IFIH1, PRKD2, CYP24A1, METTL1, CDSN, PSORS1C1, POU5F1, CTLA4, CBLB, SRSF2, STAT3, SP140, PTPN2,
TNFSF15, TCF19, SLC30A7, KIF1B, BANK1, RNF5, BRD2, NCOA5, SPRED2, PPT2, CDKAL1, ZMIZ1, STAT2, LOC100506459, ITLN1, JAZF1, ATXN2L, INAVA, AGAP2, HORMAD2, SBNO2, DHX16, ICOSLG, AGER, TIMMDC1,
CD247, MALT1, IGF2, CD6, PHRF1, ZNF767P, MAPK1, DKKL1, SKAP2, ICOS, RNASEL, HLA-DPB1, PXK, PLEK, PVT1, ARHGAP31, CD40, CLECL1, MERTK, MPV17L2, CD226, SPATA2, C6orf15, ADAD1, BATF,
CIMAP1B, SLC15A2, IL7R, UBASH3A, CTNNA3, LOC100506047, ZFP90, MLANA, SLC44A4, IL17REL, MACIR, FAM107A, HLA-F, RPS6KB1, KCNMA1, MANBA, SOX5, ZBTB46, PRRC2A, HSPA1L, WHR1, MGAT5, EPS15L1, SKIC2, HCG22,
PRKRA, HACE1, SPEF2, LOC100294145, NELFE, SAE1, AK5, SUMF1, MSH5, MPHOSPH9, TMEM39A, SNHG28, MYNN, CLSTN2, SYK, FLT1, ARHGEF10, VAV2, PVR, KIF21B, ZNF433, GRB10, GPC5, TRIM31, KANK1,
MUCL3, CSMD1, PDZRN4, ASAP1, LEKR1, NDFIP1, LINC01551, DNAJB11, RAPGEF5, RREB1, RPL5, FCRL3, RELN, NRXN1, MOG, EGFL6, C1GALT1, ALPK2, PLCL2, CHST12, TRIM2, NLRP11, CARMIL1, SLC24A3, TIAM1,
TOGARAM2, TLL1, PCSK5, AXDND1, MET, YWHAG, OPCML, TG, KPNB1, NCKAP5, LOC100506023, IL12A, GPR75-ASB3, VTI1A, SAMD12, POPDC3, POU2F3, FHIT, DDX39B, IMMP2L, HSDL1, ETV6, CDH18, PCDH7, DYSF,
DIPK1A, ELMO1, ERBB4, PHACTR2, HS6ST3, TRIM10, HDAC9, SDCBP2, NXN, TBC1D4, CLDN14, RNF213, PARD3B, TNKS, SMAD3, EFNA5, APBB1IP, MFSD11, MCTP2, CNDP2, GRM7, DGKQ, DPPA2, PKIA, HEMK1,
RBMS3, MAML3, CCHCR1, GATC, CYFIP1, NKAIN2, ALDH1A2, EVA1A, HSD17B2, CD300A, ZNF423, NSD1, CASK, COL27A1, SLIT3, NPHS2, DENND1A, ERG, TGFBR3, LRRC4C, PSORS1C2, ANKRD26P3, GRIK1, NRG1, GALNT17,
CTNND2, STX8, E2F5, MAGEB10, TNP2, RBFOX1, TRAPPC9, ST6GALNAC3, LOC388210, CACNA2D1, CPVL, MUC22, PTCHD1-AS, CPE, KSR2, ARHGEF12, CADM2, MUC21, SYN3, ZBTB20, CRACD, CPNE4, AACS, RIN2, BABAM2,
ARHGEF3, TRIM26, ASB3, APOM, DNAAF4, A2ML1, PLXNA2, CNTN6, ROBO2, OSBP2, IL6, NCF4, EPHA6, SFSWAP, LOC158435, RPS6KA1, ARHGAP17, PPP3CA, ZFP69, IL7, RAB3B, HNRNPLL, RRP1B, ALK, ARMC9,
GFI1, AGBL1, KDM4C, TSPAN16, IRAK2, GRIK4, GIMAP1-GIMAP5, DSCAML1, NOL10, TENM4, CENPM, AGPAT1, CHODL, RSPO2, NPAS3, C1QB, SUSD3, DOCK2, SORBS2, CADPS2, FBXO32, USP8, HPGDS, DNM3, LRRK1,
UNC5B, PTGER3, CTNNA2, ICAM3, PDZD2, CDH11, TTYH2, IL12RB2, HAPLN1, COL25A1, PAK5, TAFA1, MXD1, HDGFL3, DIAPH1, CYB5B, LOC440600, KLRB1, DSCAM, STK39

Set: abnormality of the choroid
Link: http://jjwanglab.org/gwasdb/gwasdb2/gwasdb2/go_trait/HP:0000610
